TBX21 (T-box transcription factor 21)
Homo sapiens, ChEA3 tissue library, skin

Content: genes co-expressed with the factor in samples of this tissue

Co-expressed genes (300):
GBP5, PRF1, CXCR2P1, GZMB, IFNG, IL2RA, IL22, IL9, TNFRSF8, AC093063.2, IL2RB, CRYAA, CYTIP, NCF1B, NKG7, CXCL9, FCGR3A, MYO1G, CD86, LAPTM5, CCR7, GS1-410F4.5, FCGR1CP, C1QC, CXCL11,
IL10RA, IDO1, C1QB, CST7, RNF213, TNFRSF9, SIGLEC1, IL26, CD74, ATP6V0CP2, KSR1, KIR2DL3, CALHM6, FCGR1A, FUT7, CYBB, TOMM20P2, RP11-686D22.10, DOCK2, TLR8, TNFRSF4, APOL3, CXCL10, TFEC, E2F3P1,
HLA-DPA1, SLAMF8, NCF1C, ITGB7, IL4I1, HLA-DPB1, TMEM273, ZBTB32, GZMM, CD80, FCGR1BP, NAT8B, CD53, HLA-DMB, PIK3R5, AOAH, IL21R, PDSS1P1, NCF4, GBP1, CTSS, ITGAM, LILRB2, PARVG, HLA-DOA,
PTPRCAP, SLAMF1, SLAMF7, FMNL1, TRPM2, CIITA, FCER1G, SELPLG, RP11-1094M14.8, MPEG1, PLCB2, CD2, SPI1, NCKAP1L, GPR132, CD38, TLR1, FCGR2C, HLA-DRA, GIMAP5, RP11-815J4.5, ITGAX, FGL2, LILRB4, LCP1,
PIK3CG, CTD-2146O16.1, SNX20, RPL39P28, C1QA, FPR3, IKZF1, ADA2, CYTH4, CCL8, ALOX5, TAGAP, C1orf162, SAMSN1, FGR, ITGB2, ARHGAP30, PIK3AP1, CH507-152C13.3, CCR2, MS4A6A, LGALS17A, HCK, APOL6, CD226,
BATF, BIN2, HK3, CLDN14, IRF1, ARHGAP9, CSF1R, HLA-DRB1, CCR5, CLEC10A, SASH3, TRAJ45, ARHGAP45, BIRC3, LRRK2, COL6A5, SIRPD, IL2RG, ZNF354B, IRF8, CD48, TAP1, SAMHD1, FGD3, NAPSB,
SLCO2B1, DOCK8, BTK, HLA-DRB4, KIR3DL1, RP11-120K18.3, MYO1F, JAK2, FGD2, HAVCR2, C11orf21, PTPRC, ARHGAP4, UBD, GBP4, WDFY4, PARP14, ITPR1, CD4, RP11-467D10.2, LY75-CD302, HLA-E, RP11-856M7.8, PSTPIP1, PLEK,
FCGR2B, LY75, S1PR4, TIFAB, AC011515.2, CMKLR1, JAML, HCLS1, PFKFB3, PIK3R6, CXCR3, NFAM1, WAS, FERMT3, HLA-F, HLA-B, GVINP1, TRAJ44, RASAL3, MGAT4A, MS4A7, C2, GZMA, GBP2, CD163,
SH2D2A, CPVL, VSIG4, TRAV16, NLRC5, RNASE6, ADAMDEC1, ADCY7, ABCD2, OR2I1, MNDA, LAP3, CCR1, THSD7A, CORO1A, RASSF2, CLEC7A, INPP4A, SYNE3, TRAV8-6, KCNJ10, THEMIS2, CD244, SEMA4D, HLA-A,
RASSF4, HLA-DQB1, TRAJ29, TYMP, TRAJ28, TYROBP, TRGV4, TNFRSF1B, LCP2, AIF1, HLA-C, TSPOAP1, GIMAP4, TBC1D10C, HSPA7, CSF2RB, APOL1, ITM2BP1, STAT1, CD1B, IFI30, FMNL3, ARHGAP25, MARCHF1, ERAP1,
FAM107B, ELMO1, STAB1, STAT5A, SPOCK2, PCNX1, JAK3, PTGER4, SOCS3, TRAJ13, TRAJ14, CISH, TAP2, PARP12, AC013264.1, FAM78A, PTPN22, RASSF5, MMP12, AKNA, TRAJ18, TLR2, TRAJ17, ARL14EPL, APOBR,
TYK2, GZMK, GPR84, PTPRE, TNFSF10, ARHGEF6, WIPF1, CCL19, SIT1, GIMAP6, TRAF3IP3, RNASET2, TRAJ21, RP11-216P6.2, GMIP, TRAJ9, TRAJ37, SAMD9L, CD300A, CXCR4, MRC1, TRAJ38, FNBP1, LGALS9, TRAJ31
